Organism: Homo sapiens
Source: miEAA, miRTarBase mature

microRNAs (23):
- hsa-miR-1249-5p
- hsa-miR-1273h-5p
- hsa-miR-149-3p
- hsa-miR-30b-3p
- hsa-miR-3689a-3p
- hsa-miR-3689b-3p
- hsa-miR-3689c
- hsa-miR-4428
- hsa-miR-4533
- hsa-miR-4728-5p
- hsa-miR-4747-5p
- hsa-miR-5196-5p
- hsa-miR-552-3p
- hsa-miR-6722-5p
- hsa-miR-6779-5p
- hsa-miR-6780a-5p
- hsa-miR-6785-5p
- hsa-miR-6797-5p
- hsa-miR-6799-5p
- hsa-miR-6883-5p
- hsa-miR-6888-5p
- hsa-miR-7106-5p
- hsa-miR-9500

microRNA set: TTLL9
